Organism: Homo sapiens
Source: Harmonizome dataset InterPro Predicted Protein Domain Annotations
Set type: protein domain
Association: protein-protein domain associations by sequence similarity to domain signatures
Measurement: association by computational motif search

Genes (21):
- CCN1 (cellular communication network factor 1)
- CCN2 (cellular communication network factor 2)
- CCN3 (cellular communication network factor 3)
- CCN4 (cellular communication network factor 4)
- CCN6 (cellular communication network factor 6)
- CER1 (cerberus 1, DAN family BMP antagonist)
- GPHA2 (glycoprotein hormone subunit alpha 2)
- GREM1 (gremlin 1, DAN family BMP antagonist)
- GREM2 (gremlin 2, DAN family BMP antagonist)
- MICOS10-NBL1 (MICOS10-NBL1 readthrough)
- MUC2 (mucin 2, oligomeric mucus/gel-forming)
- MUC5B (mucin 5B, oligomeric mucus/gel-forming)
- MUC6 (mucin 6, oligomeric mucus/gel-forming (gene/pseudogene))
- NDP (norrin cystine knot growth factor NDP)
- OTOG (otogelin)
- SLIT1 (slit guidance ligand 1)
- SLIT2 (slit guidance ligand 2)
- SLIT3 (slit guidance ligand 3)
- SOSTDC1 (sclerostin domain containing 1)
- SSPOP (SCO-spondin, pseudogene)
- VWF (von Willebrand factor)

Set: Cystine knot, C-terminal
Link: https://www.ebi.ac.uk/interpro/entry/IPR006207
